sc35
Homo sapiens, Harmonizome dataset GeneRIF Biological Term Annotations

Set type: biological term
Association: gene-biological term associations from literature-supported statements describing functions of genes
Measurement: association by literature curation

Genes (24):
- APP (amyloid beta precursor protein)
- BNC1 (basonuclin zinc finger protein 1)
- BNC2 (basonuclin zinc finger protein 2)
- CD44 (CD44 molecule (IN blood group))
- CRYAB (crystallin alpha B)
- DMPK (DM1 protein kinase)
- E2F1 (E2F transcription factor 1)
- FUS (FUS DNA/RNA binding protein)
- GSK3B (glycogen synthase kinase 3 beta)
- HDAC1 (histone deacetylase 1)
- HMGA1 (high mobility group AT-hook 1)
- HNRNPA1 (heterogeneous nuclear ribonucleoprotein A1)
- HSPB7 (heat shock protein family B (small) member 7)
- MAPT (microtubule associated protein tau)
- MKI67P1 (marker of proliferation Ki-67 pseudogene 1)
- PCNA (proliferating cell nuclear antigen)
- PRKCD (protein kinase C delta)
- SREK1 (splicing regulatory glutamic acid and lysine rich protein 1)
- SRSF1 (serine and arginine rich splicing factor 1)
- SRSF2 (serine and arginine rich splicing factor 2)
- SRSF5 (serine and arginine rich splicing factor 5)
- SRSF7 (serine and arginine rich splicing factor 7)
- TBX5 (T-box transcription factor 5)
- TPM2 (tropomyosin 2)
